Organism: Mus musculus
Source: Enrichr library SILAC Phosphoproteomics
Set type: proteins whose phosphorylation changes after a perturbation
Resource: http://amp.pharm.mssm.edu/lib/keacommandline.jsp

Genes (81):
1810009N02Rik Aak1 Arhgef2 Arhgef7 Bckdk Bmp2k Cad Camk2d Canx Ccne1 Ccnk CDC2 Cdk12 Cdk13 Cdk16 Cdk17 Cdk18 Cdk2 Cdk4 Cfl1 Chek1 Cltc Csnk2b Dock2 Dpf2
Edc4 Eif2b5 Eif3c Gnl3 Gsk3a Gsk3b Hacd3 Hnrnpc Hnrnph2 Hsp90aa1 Hsph1 Jun KIAA0528 Larp1 Lyn Map3k2 Map3k20 Mapk1 Mapk3 Mnat1 Mybbp1a Myo9b Pelp1 Pkn2 Pold3
Prkaa1 Prkab1 Prkab2 Prkar1a Prkca Prkcd Pum2 Raver1 Rbm39 Ripk2 Rpl18 Rps3 Rps6 Rrm2 Slk Smn1 Snrnp70 Stk10 Stk3 Stk4 Stub1 Tank Tcp1 Tk1 Trim28
Ubl7 Ubr4 Uvrag Vamp4 Whr1 Zc3h18

Set: up HS+LS 3min LPS vs ctrl RAW264.7 macrophage (Mouse) [20222745]
Study: PMID:20222745
